# Congenital dyserythropoietic anemia type III

Organism: Homo sapiens
Source: Orphanet rare diseases and associated genes

A rare form of congenital dyserythropoietic anemia (CDA) characterized by dyserythropoiesis, with big multinucleated erythroblasts in the bone marrow, and manifesting with mild to moderate anemia.

Associated genes (2):
- KIF23 (kinesin family member 23): disease-causing germline mutation(s), PMID:23570799
- RACGAP1 (Rac GTPase activating protein 1): disease-causing germline mutation(s)

Identifier: ORPHA:98870
Parent terms: is a Congenital dyserythropoietic anemia
